TPMT (Homo sapiens): relations recorded in curated interaction databases

TPMT interacts with APP (BioGRID) [PMID 21832049]; GNPDA1 (BioGRID) [PMID 35831314]; LMO3 (IntAct) [PMID 32814053]; NOTCH2NLA (BioGRID) [PMID 33961781]; POTEI (BioGRID) [PMID 33961781]; PPWD1 (BioGRID) [PMID 35831314]; SERTAD1 (BioGRID) [PMID 33961781]; SETDB1 (IntAct) [PMID 32814053]; SOX2 (BioGRID) [PMID 34732716]; SRSF1 (BioGRID) [PMID 33961781]; TRIM67 (BioGRID) [PMID 36215168]; TYMS (BioGRID) [PMID 35831314]; USPL1 (BioGRID) [PMID 33961781]; YWHAG (IntAct) [PMID 32814053].